hematopoietic or lymphoid organ development
Mus musculus, Gene Ontology annotations

The process whose specific outcome is the progression of any organ involved in hematopoiesis (also known as hemopoiesis) or lymphoid cell activation over time, from its formation to the mature structure. Such development includes differentiation of resident cell types (stromal cells) and of migratory cell types dependent on the unique microenvironment afforded by the organ for their proper differentiation.

Identifier: GO:0048534
Synonyms: haematopoietic or lymphoid organ development; haemopoietic or lymphoid organ development; hemopoietic or lymphoid organ development
Parent terms: is a animal organ development; part of immune system development
Child terms with annotated genes: lymph node development (33); spleen development (53); mucosa-associated lymphoid tissue development (13); thymus development (61); bone marrow development (12)
Aspect: biological process
Evidence codes: IEA electronic annotation; IMP mutant phenotype

Genes annotated directly (2):
- Asxl1 (ASXL transcriptional regulator 1): acts upstream of or within, IMP PMID:19861679
- Ltbr (lymphotoxin B receptor): involved in, IEA

Further genes annotated to more specific terms (132):
Abl1, Ada, Adam17, Adrm1, Ahr, Aire, Apc, Artn, Atm, Bap1, Barx1, Bcl11b, Bcl2, Bcl2l11, Bcl3, Blvrb, Braf, Cacnb4, Carmil2, Ccl21a, Ccnb2, Ccr7, Cd248, Cd2ap, Cdh17,
Cdkn2b, Cfc1, Cited2, Coa5, Crkl, Ctc1, Ctnnb1, Cxcl13, Cxcr5, Dicer1, Epb42, Ephb3, Fadd, Fancb, Fas, Fgf10, Fgf3, Flt3, Flvcr1, Foxe1, Foxi3, Foxl1, Foxn1, Gata3, Hand2,
Hes1, Hoxa3, Hoxb4, Id2, Ikzf1, Il15, Il7r, Jak3, Jarid2, Kmt2a, Lipa, Lmo4, Lrp5, Lrrc17, Lta, Ltb, Mad1l1, Mafb, Map2k1, Map2k2, Mapk1, Mapk3, Mims2, Mir188, Myb,
Nfatc3, Nfkb1, Nfkb2, Nfkbiz, Nkx2-3, Nkx2-5, Nkx3-2, Onecut1, Pax1, Pbx1, Pcid2, Pdpn, Pitx2, Pkn1, Polb, Ppp2r3c, Prdx2, Prkdc, Psen1, Psen2, Ptprc, Raf1, Rag1, Rbm15, Rc3h1,
Rc3h2, Rcbtb2, Ret, Ripk3, Rorc, Samd9l, Sbds, Sco1, Shh, Six1, Six4, Slc40a1, Slc46a2, Spns2, Srf, Stat5a, Stat5b, Tbx1, Tcf21, Tcf3, Tet2, Tgfb1, Tgfbr1, Tlx1, Tnfrsf11a,
Tnfsf11, Tox, Traf3ip2, Trp53, Tyr, Zbtb1, Zmpste24
